skeletal muscle organ development
Homo sapiens, Gene Ontology annotations

The progression of a skeletal muscle organ over time from its initial formation to its mature state. A skeletal muscle organ includes the skeletal muscle tissue and its associated connective tissue.

Identifier: GO:0060538
Parent terms: is a muscle organ development
Child terms with annotated genes: extraocular skeletal muscle development (4); skeletal muscle tissue development (65); diaphragm development (7)
Aspect: biological process
Evidence codes: IBA biological aspect of ancestor; IEA electronic annotation; IMP mutant phenotype; ISS sequence or structural similarity

Genes annotated directly (5):
- SCN11A (sodium voltage-gated channel alpha subunit 11): involved in, IEA
- FXR1 (FMR1 autosomal homolog 1): involved in, IMP PMID:30770808; IEA
- LARGE1 (LARGE xylosyl- and glucuronyltransferase 1): involved in, ISS; IEA
- DES (desmin): involved in, IBA
- MYMX (myomixer, myoblast fusion factor): involved in, IEA; ISS; IBA

Further genes annotated to more specific terms (70):
MYL6B, RTL1, LEMD2, EGR2, MYL11, MYOM2, POPDC1, NPHS1, CASQ1, MYH14, FOXL2, VPS54, ZBTB18, SKI, ASS1, PPP3CB, PAX7, MYF6, SKIL, MSC, MEF2C, MSTN, CCNT2, FER1L6, SVIL,
MYH15, DLL1, MYOG, ACTA1, VRK3, COL6A1, MYL6, MYORG, MYL3, KLHL40, WT1, SIX1, MYLK2, CFLAR, RYR1, MYOD1, CHRND, TCF21, FOXP2, DMD, SIX4, IGSF8, KLHL41, DISP1, STRA6,
MYF5, MEGF10, EEF2, PPP3CA, CAV2, BASP1, MYOZ3, MYOZ1, NEURL1, MYOM1, CNTNAP1, LMOD3, RCAN1, MYOZ2, PLEC, SELENON, CAV1, MT-RNR1, CSRP3, CHRNA1
